Organism: Homo sapiens
Source: miEAA, miRTarBase mature

microRNAs (21):
hsa-miR-1197 hsa-miR-1238-3p hsa-miR-1255b-2-3p hsa-miR-1323 hsa-miR-1468-3p hsa-miR-153-5p hsa-miR-30c-5p hsa-miR-491-3p hsa-miR-548aj-5p hsa-miR-548aw hsa-miR-548f-5p hsa-miR-548g-5p hsa-miR-548o-3p hsa-miR-548x-5p hsa-miR-5582-3p hsa-miR-642a-3p hsa-miR-642b-3p hsa-miR-670-3p hsa-miR-7-1-3p hsa-miR-7-2-3p hsa-miR-8080

microRNA set: OTUD7A
